B cell, Breast, Breast Cancer
Homo sapiens, CellMarker 2.0

Cell Ontology: CL:0000236
Papers: BRCA gene mutations do not shape the extent and organization of tumor infiltrating lymphocytes in triple negative breast cancer. Cancer letters 2019 (PMID 30797818) | Dissociation of solid tumor tissues with cold active protease for single-cell RNA-seq minimizes conserved collagenase-associated stress responses. Genome biology 2019 (PMID 31623682) | Evaluation of the Predictive Role of Tumor Immune Infiltrate in Patients with HER2-Positive Breast Cancer Treated with Neoadjuvant Anti-HER2 Therapy without Chemotherapy. Clinical cancer research : an official journal of the American Association for 2019 (PMID 31653641) | The Expression Pattern and Clinical Significance of the Immune Checkpoint Regulator VISTA in Human Breast Cancer. Frontiers in immunology 2020 (PMID 33250890) | A multicenter study benchmarking single-cell RNA sequencing technologies using reference samples. Nature biotechnology 2020 (PMID 33349700) | Coagulation factor V is a marker of tumor-infiltrating immune cells in breast cancer. Oncoimmunology 2021 (PMID 33457104) | Atlas of breast cancer infiltrated B-lymphocytes revealed by paired single-cell RNA-sequencing and antigen receptor profiling. Nature communications 2021 (PMID 33846305) | A single-cell and spatially resolved atlas of human breast cancers. Nature genetics 2021 (PMID 34493872)
Tissue: Breast
Condition: Breast Cancer

Marker genes (20):
- BANK1 (B cell scaffold protein with ankyrin repeats 1): experiment (PMID 31623682)
- CD14 (CD14 molecule): experiment (PMID 33846305)
- CD19 (CD19 molecule): experiment (PMID 31623682, 33457104, 33846305)
- CD27 (CD27 molecule): experiment (PMID 33846305)
- CD38 (CD38 molecule): experiment (PMID 33846305)
- CD40 (CD40 molecule): experiment (PMID 33349700)
- CD74 (CD74 molecule): experiment (PMID 33349700)
- CD79A (CD79a molecule): experiment (PMID 31623682, 33457104, 34611125); review (PMID 34965952)
- IGHD (immunoglobulin heavy constant delta): experiment (PMID 33846305)
- IGHM (immunoglobulin heavy constant mu): experiment (PMID 33846305)
- IGKC (immunoglobulin kappa constant): experiment (PMID 31623682)
- IGLL1 (immunoglobulin lambda like polypeptide 1): review (PMID 34965952)
- IGLL5 (immunoglobulin lambda like polypeptide 5): review (PMID 34965952)
- JCHAIN (joining chain of multimeric IgA and IgM): reported as IGJ; review (PMID 34965952)
- LAPTM5 (lysosomal protein transmembrane 5): experiment (PMID 31623682)
- MS4A1 (membrane spanning 4-domains A1): reported as CD20; experiment (PMID 30797818, 31623682, 31653641, 33250890, 33846305, 34493872, 34611125, 34650042, 35235873)
- PTPRC (protein tyrosine phosphatase receptor type C): experiment (PMID 31623682)
- SSR4 (signal sequence receptor subunit 4): review (PMID 34965952)
- TMP1: experiment (PMID 33349700)
- VIM (vimentin): experiment (PMID 31623682)
